EFCAB2
Homo sapiens, miEAA, miRTarBase mature

microRNAs (5):
hsa-miR-3976, hsa-miR-431-5p, hsa-miR-4711-3p, hsa-miR-574-5p, hsa-miR-6867-5p
